PMC8359015-Table 1.xlsx-Sheet1-NFYC NFYC
Homo sapiens, Enrichr library Rummagene transcription factors

Study: PMC8359015
Set type: gene sets mined from supplementary tables of open-access papers
Resource: https://rummagene.com/

Genes (12):
- CAPN5 (calpain 5)
- CD44 (CD44 molecule (IN blood group))
- CD48 (CD48 molecule)
- CMTM3 (CKLF like MARVEL transmembrane domain containing 3)
- FLT4 (fms related receptor tyrosine kinase 4)
- ICAM1 (intercellular adhesion molecule 1)
- IL2 (interleukin 2)
- IL4R (interleukin 4 receptor)
- MMP14 (matrix metallopeptidase 14)
- PIK3CA (phosphatidylinositol-4,5-bisphosphate 3-kinase catalytic subunit alpha)
- SEMA4F (ssemaphorin 4F)
- VCAM1 (vascular cell adhesion molecule 1)
